Organism: Caenorhabditis elegans
Source: WormBase anatomy annotations

Genes expressed here (5):
- egl-18 (Putative transcription factor egl-18): WBPaper00004833 | enriched, WBPaper00061340
- elt-6 (Transcription factor elt-6): WBPaper00004833
- hcp-3 (Histone H3-like centromeric protein hcp-3): uncertain, WBPaper00005281
- nhr-2 (Nuclear hormone receptor family member nhr-2): uncertain, WBPaper00002779
- sup-37 (C2H2-type domain-containing protein): WBPaper00040986

Genes expressed here: enriched, WBPaper00061340 (299):
str-81, let-504, fbxb-37, fbxc-44, C50F4.6, zyg-1, T16A1.2, pafo-1, egl-43, K08F4.3, ins-11, htz-1, hcp-2, knl-2, enee-1, pold-2, apr-1, T05H4.11, npp-16, rcor-1, dlc-3, dlc-4, F26A1.1, brd-1, C05C12.1,
sup-35, C27A7.5, F46H5.3, nep-10, cdl-1, coh-4, Y47G6A.31, igcm-4, F19B10.13, citk-2, M03B6.4, sss-1, lin-17, sym-4, Y17D7C.6, hsp-16.2, hmg-1.1, egl-1, F44E5.5, wapl-1, fbxb-18, nop-1, T05B4.13, set-1, F33H2.3,
fbxb-44, kbp-2, fbxl-2, swsn-9, zhit-1, mdss-1, isw-1, tim-1, F54E12.2, tbb-4, Y69A2AR.28, C17G1.5, sap-49, lsm-5, Y57G11C.51, mrps-14, dyf-7, far-7, spe-57, K10D6.4, unc-83, snu-66, C50B6.3, swsn-2.2, F26F4.8,
E02C12.11, hil-3, hil-2, K01A2.10, fbxb-45, fbxb-42, pcaf-1, fbxb-41, elof-1, swd-2.2, sgo-1, frm-2, shc-2, C43D7.8, F47B10.9, E01G4.5, Y37E11AM.2, C13F10.6, ctf-18, cdh-12, mdt-18, AH9.3, unc-129, M01F1.4, orc-3,
sdz-4, fbxb-43, pif-1, mdf-2, fbxc-19, E01G6.2, cec-5, mig-13, F54E7.9, srh-271, ugt-50, F37A4.2, C09G5.7, snpc-1.1, dnsn-1, Y23H5A.2, sdz-9, Y37E3.30, Y27F2A.8, klp-19, unc-75, taf-6.1, Y54E2A.10, cks-1, fan-1,
sws-1, K06A5.2, mig-21, spig-12, F22E5.20, Y41D4A.3, air-2, C03A7.2, K04F10.2, sas-5, C09G4.4, ari-1.4, pen-2, fbxb-70, ztf-11, pri-1, F01D4.5, hmg-6, C48D1.1, cest-34, ast-1, gex-2, F44E5.4, F58D2.2, gsp-4,
skr-16, fzy-1, fbxb-76, T16A1.10, cyb-1, mom-4, erh-2, top-2, gmn-1, smu-1, dsh-2, pcn-1, ZK792.4, skr-19, Y39G8B.2, fbxb-10, F58A4.6, gpr-2, ZK1248.19, fbxa-23, hlh-3, rabr-1, ceh-21, inft-2, rae-1,
gcna-1, soem-1, sma-4, ect-2, kle-2, cutl-29, tyr-1, cank-26, bmk-1, skpt-1, crb-1, spd-2, his-60, ttc-5, dog-1, Y75B8A.18, ins-2, sdz-10, C06E7.4, mdt-30, rba-1, crim-1, frm-4, daf-19, srh-201,
lelo-3, mrp-6, tofu-6, icp-1, gip-2, asp-4, ctf-8, tpxl-1, rege-1, smc-4, C10A4.3, rsa-2, mes-4, ins-3, C08F1.10, efl-3, spdl-1, gnrr-6, Y57G11C.46, mcm-7, mis-12, polk-1, F58D2.5, mcm-4, pptr-2,
fbxb-111, cdt-1, lipl-7, cyb-3, his-24, kin-10, vab-3, sas-7, clc-9, gtl-1, F45E4.6, C13F10.5, rmh-2, knl-3, fbxb-100, ces-2, C17C3.5, cdk-1, ced-4, plk-1, T10E9.2, ran-1, Y50E8A.5, Y94H6A.3, efl-1,
fbxb-93, orc-1, sri-57, agr-1, lnp-1, div-1, cpf-1, hsp-70, mix-1, rfc-3, sysm-1, smrn-1, smu-2, Y45G5AM.7, ZK484.6, cav-1, C42D4.18, unc-84, rpn-11, mec-15, dscc-1, citk-1, ZC21.10, Y47D3A.1, mec-12,
mom-5, capg-2, bud-13, Y39G10AR.9, air-1, cca-1, F21D9.11, F55C9.15, D2023.6, F53H1.4, F58D2.4, C04A11.2, hsp-16.41, C50F2.2, C40A11.4, bath-38, ZK930.6, Y37E11AL.3, hrpa-1, dex-1, ceh-32, pri-2, ZK973.11, JC8.4

Structure: ABalapapap
embryonic cell
Identifier: WBbt:0005910
Parent terms: is a embryonic cell
